Organism: Sus scrofa
Source: Gene Ontology annotations
Aspect: biological process
Evidence codes: IEA electronic annotation

Genes annotated directly (2):
- NOTCH1 (notch receptor 1): involved in, IEA
- NOTCH4 (notch receptor 4): involved in, IEA

GO term: negative regulation of cell adhesion molecule production
Any process that decreases the rate, frequency or extent of cell adhesion molecule production. Cell adhesion molecule production is the appearance of a cell adhesion molecule as a result of its biosynthesis or a decrease in its catabolism.
Identifier: GO:0060354
Parent terms: is a negative regulation of cellular process; is a regulation of cell adhesion molecule production
Regulates: negatively regulates cell adhesion molecule production
